Organism: Homo sapiens
Source: Gene Ontology annotations
Aspect: biological process
Evidence codes: IEA electronic annotation

Genes annotated directly (2):
- TNF (tumor necrosis factor): involved in, IEA
- TRAF2 (TNF receptor associated factor 2): involved in, IEA

Further genes annotated to more specific terms (146):
- APOA1 (apolipoprotein A1)
- APOA2 (apolipoprotein A2)
- ARG1 (arginase 1)
- ARID5A (AT-rich interaction domain 5A)
- B2M (beta-2-microglobulin)
- BCL10 (BCL10 immune signaling adaptor)
- BST2 (bone marrow stromal cell antigen 2)
- BTK (Bruton tyrosine kinase)
- BTLA (B and T lymphocyte associated)
- CALHM6 (calcium homeostasis modulator family member 6)
- CCR2 (C-C motif chemokine receptor 2)
- CD160 (CD160 molecule)
- CD22 (CD22 molecule)
- CD226 (CD226 molecule)
- CD244 (CD244 molecule)
- CD55 (CD55 molecule (Cromer blood group))
- CD7 (CD7 molecule)
- CD74 (CD74 molecule)
- CD81 (CD81 molecule)
- CD86 (CD86 molecule)
- CLC (Charcot-Leyden crystal galectin)
- CLCF1 (cardiotrophin like cytokine factor 1)
- CLEC7A (C-type lectin domain containing 7A)
- CLNK (cytokine dependent hematopoietic cell linker)
- CR1 (complement C3b/C4b receptor 1 (Knops blood group))
- CUEDC2 (CUE domain containing 2)
- DDX1 (DEAD-box helicase 1)
- DDX21 (DExD-box helicase 21)
- DEFB131A (defensin beta 131A)
- DENND1B (DENN domain containing 1B)
- DHX36 (DEAH-box helicase 36)
- DNAJB9 (DnaJ heat shock protein family (Hsp40) member B9)
- EPHB2 (EPH receptor B2)
- F2RL1 (F2R like trypsin receptor 1)
- FCGR2B (Fc gamma receptor IIb)
- FCRL3 (Fc receptor like 3)
- FFAR2 (free fatty acid receptor 2)
- FFAR3 (free fatty acid receptor 3)
- FOXP3 (forkhead box P3)
- FZD5 (frizzled class receptor 5)
- GALNT2 (polypeptide N-acetylgalactosaminyltransferase 2)
- GPI (glucose-6-phosphate isomerase)
- HFE (homeostatic iron regulator)
- HK1 (hexokinase 1)
- HLA-A (major histocompatibility complex, class I, A)
- HLA-E (major histocompatibility complex, class I, E)
- HLA-F (major histocompatibility complex, class I, F)
- HLA-G (major histocompatibility complex, class I, G)
- HMCES (5-hydroxymethylcytosine binding, ES cell specific)
- HTR2A (5-hydroxytryptamine receptor 2A)
- IFNA2 (interferon alpha 2)
- IFNB1 (interferon beta 1)
- IL10 (interleukin 10)
- IL13 (interleukin 13)
- IL17A (interleukin 17A)
- IL17F (interleukin 17F)
- IL18 (interleukin 18)
- IL18R1 (interleukin 18 receptor 1)
- IL1B (interleukin 1 beta)
- IL1R1 (interleukin 1 receptor type 1)
- IL2 (interleukin 2)
- IL21 (interleukin 21)
- IL33 (interleukin 33)
- IL4 (interleukin 4)
- IL40 (interleukin 40)
- IL5 (interleukin 5)
- IL6 (interleukin 6)
- INAVA (innate immunity activator)
- IRAK3 (interleukin 1 receptor associated kinase 3)
- IRF5 (interferon regulatory factor 5)
- JAK3 (Janus kinase 3)
- KIR2DL4 (killer cell immunoglobulin like receptor, two Ig domains and long cytoplasmic tail 4)
- KIT (KIT proto-oncogene, receptor tyrosine kinase)
- KLK3 (kallikrein related peptidase 3)
- KMT5B (lysine methyltransferase 5B)
- KMT5C (lysine methyltransferase 5C)
- LACC1 (laccase domain multifunctional purine nucleosidase 1)
- LAPTM5 (lysosomal protein transmembrane 5)
- LILRB1 (leukocyte immunoglobulin like receptor B1)
- LILRB4 (leukocyte immunoglobulin like receptor B4)
- MAD2L2 (mitotic arrest deficient 2 like 2)
- MALT1 (MALT1 paracaspase)
- MAP3K7 (mitogen-activated protein kinase kinase kinase 7)
- MAVS (mitochondrial antiviral signaling protein)
- MIF (macrophage migration inhibitory factor)
- MIR302A (microRNA 302a)
- MLH1 (mutL homolog 1)
- MSH2 (mutS homolog 2)
- MZB1 (marginal zone B and B1 cell specific protein)
- NLRP3 (NLR family pyrin domain containing 3)
- NMU (neuromedin U)
- NOD2 (nucleotide binding oligomerization domain containing 2)
- NR4A3 (nuclear receptor subfamily 4 group A member 3)
- PARP3 (poly(ADP-ribose) polymerase family member 3)
- PAXIP1 (PAX interacting protein 1)
- PGC (progastricsin)
- PHB1 (prohibitin 1)
- PHB2 (prohibitin 2)
- PKP3 (plakophilin 3)
- PLCG2 (phospholipase C gamma 2)
- PMS2 (PMS1 homolog 2, mismatch repair system component)
- PRKCZ (protein kinase C zeta)
- PTPRC (protein tyrosine phosphatase receptor type C)
- RAET1G (retinoic acid early transcript 1G)
- RBP4 (retinol binding protein 4)
- RIF1 (replication timing regulatory factor 1)
- RIGI (RNA sensor RIG-I)
- RSAD2 (radical S-adenosyl methionine domain containing 2)
- RTN4 (reticulon 4)
- SASH3 (SAM and SH3 domain containing 3)
- SCIMP (SLP adaptor and CSK interacting membrane protein)
- SECTM1 (secreted and transmembrane 1)
- SEMA7A (semaphorin 7A (JohnMiltonHagen blood group))
- SHLD1 (shieldin complex subunit 1)
- SHLD2 (shieldin complex subunit 2)
- SHLD3 (shieldin complex subunit 3)
- SIRT1 (sirtuin 1)
- SLAMF1 (signaling lymphocytic activation molecule family member 1)
- SLC15A4 (solute carrier family 15 member 4)
- SLC7A5 (solute carrier family 7 member 5)
- SMAD7 (SMAD family member 7)
- SPHK2 (sphingosine kinase 2)
- SPINK5 (serine peptidase inhibitor Kazal type 5)
- STX4 (syntaxin 4)
- SUPT6H (SPT6 homolog, histone chaperone and transcription elongation factor)
- TBX21 (T-box transcription factor 21)
- TFRC (transferrin receptor)
- TGFB1 (transforming growth factor beta 1)
- TGFB2 (transforming growth factor beta 2)
- TGFB3 (transforming growth factor beta 3)
- TICAM1 (TIR domain containing adaptor molecule 1)
- TLR9 (toll like receptor 9)
- TMBIM6 (transmembrane BAX inhibitor motif containing 6)
- TNFRSF14 (TNF receptor superfamily member 14)
- TNFRSF1B (TNF receptor superfamily member 1B)
- TNFRSF4 (TNF receptor superfamily member 4)
- TNFSF13 (TNF superfamily member 13)
- TNFSF4 (TNF superfamily member 4)
- TP53BP1 (tumor protein p53 binding protein 1)
- TRAF6 (TNF receptor associated factor 6)
- TRIL (TLR4 interactor with leucine rich repeats)
- TRIM6 (tripartite motif containing 6)
- TRPM4 (transient receptor potential cation channel subfamily M member 4)
- WNT5A (Wnt family member 5A)
- XBP1 (X-box binding protein 1)
- XCL1 (X-C motif chemokine ligand 1)

GO term: regulation of production of molecular mediator of immune response
Any process that modulates the frequency, rate, or extent of the production of molecular mediator of immune response.
Identifier: GO:0002700
Parent terms: is a regulation of immune effector process; is a regulation of gene expression
Regulates: regulates production of molecular mediator of immune response
Child terms with annotated genes: regulation of immunoglobulin production (54); negative regulation of production of molecular mediator of immune response (34); positive regulation of production of molecular mediator of immune response (115); regulation of cytokine production involved in immune response (97); regulation of antimicrobial peptide production (5); regulation of granzyme B production (2); regulation of granzyme A production (1)
